Non-coding RNA: linc
Caenorhabditis elegans, WormCat

Genes (174):
F19G12.10, F31A9.2, F41F3.10, lep-5, linc-1, linc-10, linc-100, linc-101, linc-102, linc-103, linc-104, linc-105, linc-106, linc-107, linc-108, linc-109, linc-11, linc-110, linc-111, linc-112, linc-113, linc-114, linc-115, linc-116, linc-117,
linc-118, linc-119, linc-12, linc-120, linc-121, linc-122, linc-123, linc-124, linc-125, linc-126, linc-127, linc-128, linc-129, linc-13, linc-130, linc-131, linc-133, linc-134, linc-135, linc-136, linc-137, linc-138, linc-139, linc-14, linc-140,
linc-141, linc-142, linc-143, linc-144, linc-145, linc-146, linc-147, linc-148, linc-149, linc-15, linc-150, linc-151, linc-152, linc-153, linc-154, linc-155, linc-156, linc-157, linc-158, linc-159, linc-16, linc-160, linc-161, linc-162, linc-163,
linc-165, linc-166, linc-167, linc-168, linc-169, linc-17, linc-170, linc-18, linc-19, linc-2, linc-20, linc-21, linc-22, linc-23, linc-24, linc-25, linc-26, linc-27, linc-28, linc-29, linc-3, linc-30, linc-31, linc-32, linc-33,
linc-34, linc-35, linc-36, linc-37, linc-38, linc-39, linc-4, linc-40, linc-41, linc-42, linc-43, linc-44, linc-45, linc-46, linc-47, linc-48, linc-49, linc-5, linc-50, linc-51, linc-52, linc-53, linc-54, linc-55, linc-56,
linc-57, linc-58, linc-59, linc-6, linc-60, linc-61, linc-62, linc-63, linc-64, linc-65, linc-66, linc-67, linc-68, linc-69, linc-7, linc-70, linc-71, linc-72, linc-73, linc-74, linc-75, linc-76, linc-77, linc-78, linc-79,
linc-8, linc-80, linc-81, linc-82, linc-83, linc-84, linc-85, linc-86, linc-87, linc-88, linc-89, linc-9, linc-90, linc-91, linc-92, linc-93, linc-94, linc-95, linc-96, linc-97, linc-98, linc-99, M04F3.7, Y71F9AM.9
